sn-glycerol 3-phosphatase activity
Escherichia coli K-12, Gene Ontology annotations

Catalysis of the reaction: H2O + sn-glycerol 3-phosphate = glycerol + phosphate.

Identifier: GO:0043136
Parent terms: is a phosphatase activity
Aspect: molecular function
Evidence codes: IBA biological aspect of ancestor; IDA direct assay; NAS non-traceable author statement

Genes annotated directly (1):
- hxpA (hexitol phosphatase A): enables, IDA PMID:22353596; IBA

Complexes and other annotated entities (1):
- Anaerobic glycerol-3-phosphate dehydrogenase complex: enables, NAS PMID:4574699
